# L-arginine catabolic process

Organism: Danio rerio
Source: Gene Ontology annotations
Aspect: biological process
Evidence codes: IBA biological aspect of ancestor; IEA electronic annotation

The chemical reactions and pathways resulting in the breakdown of L-arginine.

Genes annotated directly (3):
- arg1 (arginase 1): involved in, IEA
- nos1 (nitric oxide synthase 1 (neuronal)): involved in, IBA
- oat (ornithine aminotransferase): involved in, IBA

Identifier: GO:0006527
Synonyms: arginine breakdown; arginine catabolism; arginine degradation
Parent terms: is a arginine metabolic process; is a amino acid catabolic process; is a proteinogenic amino acid catabolic process
